Organism: Homo sapiens
Source: miEAA, miRTarBase mature

microRNAs (40):
- hsa-miR-3126-5p
- hsa-miR-5692a
- hsa-miR-6834-5p
- hsa-miR-30e-5p
- hsa-miR-506-5p
- hsa-miR-936
- hsa-miR-4763-3p
- hsa-miR-30c-5p
- hsa-miR-154-5p
- hsa-miR-124-3p
- hsa-miR-7151-5p
- hsa-miR-7162-3p
- hsa-miR-6875-5p
- hsa-miR-30b-5p
- hsa-miR-873-5p
- hsa-miR-6127
- hsa-miR-199b-3p
- hsa-miR-222-5p
- hsa-miR-3129-5p
- hsa-miR-24-3p
- hsa-miR-3148
- hsa-miR-5197-5p
- hsa-miR-6133
- hsa-miR-199a-3p
- hsa-miR-4510
- hsa-miR-506-3p
- hsa-miR-7150
- hsa-miR-6077
- hsa-miR-6130
- hsa-miR-4649-3p
- hsa-miR-651-3p
- hsa-miR-1207-5p
- hsa-miR-340-5p
- hsa-miR-4330
- hsa-miR-885-5p
- hsa-miR-30a-5p
- hsa-miR-6129
- hsa-miR-30d-5p
- hsa-miR-892c-5p
- hsa-miR-4736

microRNA set: ZXDB
